regulation of Golgi inheritance
Xenopus tropicalis, Gene Ontology annotations

Any process that modulates the rate, frequency or extent of Golgi inheritance. Golgi inheritance is the partitioning of Golgi apparatus between daughter cells at cell division.

Identifier: GO:0090170
Parent terms: is a regulation of Golgi organization
Regulates: regulates Golgi inheritance
Aspect: biological process
Evidence codes: IEA electronic annotation

Genes annotated directly (1):
- map2k1 (mitogen-activated protein kinase kinase 1): acts upstream of or within, IEA
